Set: Refractory Adult Acute Lymphoblastic Leukemia
Species: Homo sapiens
Database: Harmonizome dataset DisGeNET Gene-Disease Associations
Link: https://www.disgenet.org/browser/0/1/0/C4288302
Set type: disease
Association: gene-disease associations curated from genetic association studies
Measurement: genetic association by data aggregation from genome-wide association and other genetic association studies

Genes (10):
CXADR, KMT2A, PRKAR1A, NR1I3, CD22, SPG7, TRIM13, ARR3, CD19, CASR
